# HCC44 LUNG

Organism: Homo sapiens
Source: Enrichr library Cancer Cell Line Encyclopedia
Set type: genes highly expressed in a cancer cell line relative to other lines
Resource: https://portals.broadinstitute.org/ccle/home

Genes (80):
ADGRG3, ANGPTL4, AQP6, C2CD4B, C3orf49, CCDC127, CD274, CFAP73, COL4A5, COL4A6, COX6B2, CSF3, CXCL5, CXCL6, DDX10, DIO2, DKKL1, DNAI1, DNM1P46, FAM228A, FBXL13, FOXL1, GBP1P1, GCKR, GLP2R,
GPR135, GPR68, GSC2, HHIPL2, HOXB1, IGFN1, IL11, IL13, IL24, INSL4, ISM1, KIF25, KLF17, KLHL21, KRTAP4-4, LHX5, LINC00242, LINC00460, LMX1B, LOC100131283, LOC100506219, LOC100506348, LOC100507164, LOC100507410, LOC149134,
LOC401317, LOC732275, LPAL2, MORN1, MYLK2, NACC1, NCF2, NPB, OTULIN, PDCD1, PLEKHN1, PNMA3, PVR, PVT1, RASIP1, RAX, SLC22A12, SMIM43, SMOC1, SMOX, SNORA68, SOST, SPATA3, SRMS, SSC5D,
TDRD1, THBD, TNFRSF9, TRIM54, USHBP1
